Structure: tip stomatogastric nervous system precursor
Species: Drosophila melanogaster
Database: Alliance of Genome Resources curated wild-type expression
Description: Precursor cell of the embryonic stomatogastric nervous system that delaminates from the tip of each of the three iSNSPs pouches at mid-embryonic stage 12. After delamination, they move anteriorly and become part of the frontal ganglion.
Identifier: FBbt:00001075
Synonyms: tSNSPs
Parent terms: is a precursor cell of the stomatogastric nervous system

Genes expressed here (2):
- ase (asense): (embryonic stage 13, in situ reporter) PMID:7884047; (embryonic stage 14, in situ reporter) PMID:7884047; 2 more
- S (Star): (embryonic stage 11, in situ reporter) PMID:11269504
